# autosomal recessive nonsyndromic deafness 53

Organism: Danio rerio
Source: Alliance of Genome Resources disease annotations
Evidence codes: IEA electronic annotation

An autosomal recessive nonsyndromic deafness that is characterized by prelingual onset with severe to profound, stable hearing loss and has material basis in mutation in the COL11A2 gene on chromosome 6p21.

Associated genes (1):
- col11a2 (collagen, type XI, alpha 2): implicated via orthology, IEA based on COL11A2 (Hsa)

Identifier: DOID:0110509
Synonyms: autosomal recessive deafness 53; AUTOSOMAL RECESSIVE NONSYNDROMIC HEARING LOSS 53; DFNB53
Parent terms: is a autosomal recessive nonsyndromic deafness
